Organism: Homo sapiens
Source: DGIdb

Targets (6):
- MAPT (microtubule associated protein tau): DTC
- GAA (alpha glucosidase): DTC
- ADRB2 (adrenoceptor beta 2): DTC
- EHMT2 (euchromatic histone lysine methyltransferase 2): DTC
- MAPK1 (mitogen-activated protein kinase 1): DTC
- BAZ2B (bromodomain adjacent to zinc finger domain 2B): DTC

Compound: TCMDC-124544
